M15.108
Homo sapiens, BloodGen3 blood transcription modules

Module aggregate: A33
Method: co-expression across 16 blood transcriptome conditions

Genes (17):
- ANKS1A (ankyrin repeat and sterile alpha motif domain containing 1A)
- ARK2N (arkadia (RNF111) N-terminal like PKA signaling regulator 2N)
- CCPG1 (cell cycle progression 1)
- DOCK11 (dedicator of cytokinesis 11)
- ELMOD2 (ELMO domain containing 2)
- KDM6A (lysine demethylase 6A)
- LONRF1 (LON peptidase N-terminal domain and ring finger 1)
- MYNN (myoneurin)
- NDUFAF7 (NADH:ubiquinone oxidoreductase complex assembly factor 7)
- NFKB1 (nuclear factor kappa B subunit 1)
- PECR (peroxisomal trans-2-enoyl-CoA reductase)
- PPP1CB (protein phosphatase 1 catalytic subunit beta)
- PRDM10 (PR/SET domain 10)
- RMI1 (RecQ mediated genome instability 1)
- SERPINB8 (serpin family B member 8)
- TESK2 (testis associated actin remodelling kinase 2)
- TRIM33 (tripartite motif containing 33)
